Organism: Mus musculus
Source: Enrichr library KOMP2 Mouse Phenotypes 2022
Set type: genes associated with a phenotype
Resource: https://www.mousephenotype.org/

Genes (39):
Aars2 Alad Atl2 Bex2 C8b Chd1 Clock Clpp Cotl1 Cpa1 Dennd5b Dicer1 Duoxa2 Dusp3 Ezh1 Fam53b Fbxl2 Flnb Gatm Glra2 Gnao1 Hnrnpr Ints12 Ints6l Mgat1
Oplah Pkn1 Pld5 Ppp1r14d Scand1 Sdc2 Slc15a3 Slc24a4 Synj1 Terf2ip Trim37 Ufm1 Xbp1 Zbtb24

Set: Decreased Red Blood Cell Distribution Width (MP:0010068)
